Organism: Mus musculus
Source: Alliance of Genome Resources disease annotations
Evidence codes: IEA electronic annotation

Associated genes (1):
- Pax6 (paired box 6): implicated via orthology, IEA based on PAX6 (Hsa)

Disease: coloboma of optic nerve
Identifier: DOID:11975
Synonyms: COLOBOMA OF OPTIC DISC; Congenital coloboma of the optic nerve; Morning glory syndrome; Optic nerve coloboma
Parent terms: is a coloboma; is a visual pathway disease
